Set: SW837
Species: Homo sapiens
Database: Harmonizome dataset DepMap CRISPR Gene Dependency
Link: https://depmap.org/portal/cell_line/ACH-000421
Set type: cell line
Association: gene-cell line associations by sensitivity of cell line to gene knockdown
Measurement: relative cell proliferation

Genes (171):
DCAF4, PASD1, BMPR2, JUP, SEC14L6, CCDC157, CNGA2, SGSM1, SMAD6, GPR50, MAGEA11, CABIN1, TICAM1, CCDC116, MPPE1, MAGEA1, SEC14L4, FATE1, KIAA1671, RNF215, OR10G7, NSD3, MMP11, MED16, ZNF70,
TKTL1, SYT17, ITPKA, ZC3H4, B4GALNT4, OR5AC2, PNMA6A, ASF1B, GUCD1, TM2D1, GABRA3, GGT5, BLM, DCHS1, CPAP, AHCYL2, NLRX1, OSM, AP1M2, ZNF318, ASCC2, BASP1, SRGN, OR5AP2, RNF14,
TUBA3E, IFI27, AP1B1, SUSD2, PHYHD1, VPREB3, KLHDC7A, AP2B1, DOT1L, TRAF7, C22orf15, USB1, ATP7A, IRS1, PGGHG, KCNQ1, MAP3K2, MAPK7, MYRF, FBLN5, BMPR1A, SP1, ADAM32, SPEM1, RAB14,
IFNA1, ARHGAP4, P2RX6, AMHR2, IL21R, LEMD2, HVCN1, BAMBI, CRAMP1, TRARG1, OR2A14, MAGEA12, MAGEA10, STK32B, CAB39, THAP4, UPB1, NMRK2, LCE3B, GALP, FAM151B, IL17A, APOC2, ZBTB7A, BRPF1,
SHLD1, CIDEC, EXOC7, DAZAP1, TXNDC16, SAXO4, PTPRN, JUNB, TBX1, OR5P2, DDRGK1, MED23, DPEP2, POLR3D, VPS50, PSD4, APBA2, GRHL2, KRTAP10-1, CRIPT, PNMA8A, RBM18, KRT27, OVOL1, ALDOC,
NSRP1, PPHLN1, ANKRD24, ZNF77, RAPGEFL1, LZTS2, SHD, RBM15, NABP2, TADA3, MIB1, IFITM5, ARHGAP25, SPINT2, OR2M5, PLA2G3, CHMP1A, ITPK1, YAP1, FABP7, NPBWR1, GABRQ, PALD1, BAG4, WASF2,
IL17RA, PRAMEF20, ZNF442, BET1, MAP1LC3B2, CCDC12, ASCL3, FANCD2OS, MEAF6, INTS13, KCND1, PPP1R9A, FSIP2, HEATR3, HADH, PPEF2, ADGRE5, SULT1A1, GAL3ST1, TCF7L2, ZFP92
